Organism: Xenopus tropicalis
Source: Gene Ontology annotations
Aspect: biological process
Evidence codes: IBA biological aspect of ancestor

Genes annotated directly (2):
- nrap (nebulin related anchoring protein): involved in, IBA
- nebl (nebulette): involved in, IBA

GO term: cardiac muscle thin filament assembly
The aggregation, arrangement and bonding together of proteins to form the actin-based thin filaments of myofibrils in cardiac muscle.
Identifier: GO:0071691
Parent terms: is a actin filament organization; part of cardiac myofibril assembly
